prostatic hypertrophy
Homo sapiens, Alliance of Genome Resources disease annotations

Increase in constituent cells in the PROSTATE, leading to enlargement of the organ (hypertrophy) and adverse impact on the lower urinary tract function. This can be caused by increased rate of cell proliferation, reduced rate of cell death, or both.

Identifier: DOID:11132
Synonyms: benign prostatic hyperplasia; benign prostatic hypertrophy; prostatic hyperplasia
Parent terms: is a prostate disease
Evidence codes: IAGP association of genotype and phenotype; IEA electronic annotation; IEP expression pattern; IMP mutant phenotype

Associated genes (27):
- AR (androgen receptor): implicated via orthology, IEA based on Ar (Rno)
- BAD (BCL2 associated agonist of cell death): marker, IEP PMID:11781193
- CASP1 (caspase 1): marker, IEP PMID:16333955
- CASP6 (caspase 6): marker, IEP PMID:15507514
- CDK4 (cyclin dependent kinase 4): marker via orthology, IEA based on Cdk4 (Rno)
- CFTR (CF transmembrane conductance regulator): marker, IEP PMID:25546515
- CLU (clusterin): marker via orthology, IEA based on Clu (Rno)
- ESR1 (estrogen receptor 1): implicated via orthology, IEA based on Esr1 (Rno)
- FADD (Fas associated via death domain): implicated via orthology, IEA based on Fadd (Rno)
- FGF7 (fibroblast growth factor 7): marker, IEP PMID:11482780
- FGF8 (fibroblast growth factor 8): marker, IEP PMID:10343609
- GHRH (growth hormone releasing hormone): implicated via orthology, IEA based on Ghrh (Rno)
- GNRH1 (gonadotropin releasing hormone 1): implicated via orthology, IEA based on Gnrh1 (Rno)
- GSTP1 (glutathione S-transferase pi 1): marker via orthology, IEA based on Gstp1 (Rno)
- IGF1R (insulin like growth factor 1 receptor): marker, IEP PMID:9215294
- IL13 (interleukin 13): marker via orthology, IEA based on Il13 (Rno)
- IL3 (interleukin 3): marker via orthology, IEA based on Il3 (Rno)
- IL5 (interleukin 5): marker via orthology, IEA based on Il5 (Rno)
- KDR (kinase insert domain receptor): marker via orthology, IEA based on Kdr (Rno)
- MYC (MYC proto-oncogene, bHLH transcription factor): implicated via orthology, IEA based on Myc (Rno)
- NME2 (NME/NM23 nucleoside diphosphate kinase 2): marker, IEP PMID:7693635
- PDGFB (platelet derived growth factor subunit B): implicated, IMP PMID:22689130
- PDGFD (platelet derived growth factor D): implicated, IMP PMID:22689130
- PTGS2 (prostaglandin-endoperoxide synthase 2): marker, IEP PMID:25546515
- RELA (RELA proto-oncogene, NF-kB subunit): marker, IEP PMID:25546515
- SRD5A1 (steroid 5 alpha-reductase 1): implicated, IAGP PMID:15136785
- TP73 (tumor protein p73): marker, IEP PMID:15492805

Shown not to apply (1):
- FGF7 : not marker, IEP PMID:9285567
